Mycoses
Homo sapiens, DisGeNET, all sources

UMLS: C0026946
Class: Disease or Syndrome

Score below 0.1, mostly text-mined (94):
- CLEC7A (C-type lectin domain containing 7A)
- CYP51A1 (cytochrome P450 family 51 subfamily A member 1)
- IFNG (interferon gamma)
- TLR4 (toll like receptor 4)
- DECR1 (2,4-dienoyl-CoA reductase 1)
- IL1B (interleukin 1 beta)
- ACTB (actin beta)
- AKT1 (AKT serine/threonine kinase 1)
- ALS3 (amyotrophic lateral sclerosis 3 (autosomal dominant))
- ARAF (A-Raf proto-oncogene, serine/threonine kinase)
- BCR (BCR activator of RhoGEF and GTPase)
- SERPINH1 (serpin family H member 1)
- CBS (cystathionine beta-synthase)
- CDR1 (cerebellar degeneration related 1)
- CPA1 (carboxypeptidase A1)
- CRP (C-reactive protein)
- CYLD (CYLD lysine 63 deubiquitinase)
- DVL2 (dishevelled segment polarity protein 2)
- ERF (ETS2 repressor factor)
- FN1 (fibronectin 1)
- GP1BA (glycoprotein Ib platelet subunit alpha)
- CFH (complement factor H)
- HSP90AA1 (heat shock protein 90 alpha family class A member 1)
- ICAM1 (intercellular adhesion molecule 1)
- IGF2R (insulin like growth factor 2 receptor)
- IL1RN (interleukin 1 receptor antagonist)
- IL2 (interleukin 2)
- IL3 (interleukin 3)
- IL4 (interleukin 4)
- IL6 (interleukin 6)
- IL10 (interleukin 10)
- IL17A (interleukin 17A)
- IMPA1 (inositol monophosphatase 1)
- IDO1 (indoleamine 2,3-dioxygenase 1)
- KCNB1 (potassium voltage-gated channel subfamily B member 1)
- MBL2 (mannose binding lectin 2)
- NR4A2 (nuclear receptor subfamily 4 group A member 2)
- NCAM1 (neural cell adhesion molecule 1)
- OSBP (oxysterol binding protein)
- PFKFB3 (6-phosphofructo-2-kinase/fructose-2,6-biphosphatase 3)
- PRG2 (proteoglycan 2, pro eosinophil major basic protein)
- PRKAA1 (protein kinase AMP-activated catalytic subunit alpha 1)
- PRKAA2 (protein kinase AMP-activated catalytic subunit alpha 2)
- PRKAB1 (protein kinase AMP-activated non-catalytic subunit beta 1)
- RFC1 (replication factor C subunit 1)
- CCL4 (C-C motif chemokine ligand 4)
- SLC19A1 (solute carrier family 19 member 1)
- SLPI (secretory leukocyte peptidase inhibitor)
- SOD1 (superoxide dismutase 1)
- STAT2 (signal transducer and activator of transcription 2)
- STAT6 (signal transducer and activator of transcription 6)
- TAT (tyrosine aminotransferase)
- TLR2 (toll like receptor 2)
- TNF (tumor necrosis factor)
- WAS (WASP actin nucleation promoting factor)
- CDC14A (cell division cycle 14A)
- MARCO (macrophage receptor with collagenous structure)
- PPIG (peptidylprolyl isomerase G)
- NCR1 (natural cytotoxicity triggering receptor 1)
- CCL4L2 (C-C motif chemokine ligand 4 like 2)
- GPA33 (glycoprotein A33)
- IGF2BP1 (insulin like growth factor 2 mRNA binding protein 1)
- CYSLTR1 (cysteinyl leukotriene receptor 1)
- NINL (ninein like)
- SMUG1 (single-strand-selective monofunctional uracil-DNA glycosylase 1)
- PDSS1 (decaprenyl diphosphate synthase subunit 1)
- QPCT (glutaminyl-peptide cyclotransferase)
- PRDX5 (peroxiredoxin 5)
- HEYL (hes related family bHLH transcription factor with YRPW motif like)
- ACAD8 (acyl-CoA dehydrogenase family member 8)
- EFEMP2 (EGF-like fibulin extracellular matrix protein 2)
- DUOX2 (dual oxidase 2)
- FOXP3 (forkhead box P3)
- TRNT1 (tRNA nucleotidyl transferase 1)
- PLAC8 (placenta associated 8)
- DUOX1 (dual oxidase 1)
- MYDGF (myeloid derived growth factor)
- TSPYL2 (TSPY like 2)
- TNMD (tenomodulin)
- IL25 (interleukin 25)
- ZC3H12A (zinc finger CCCH-type containing 12A)
- RNF34 (ring finger protein 34)
- HM13 (histocompatibility minor 13)
- TSLP (thymic stromal lymphopoietin)
- IL33 (interleukin 33)
- CLEC6A (C-type lectin domain containing 6A)
- NLRP3 (NLR family pyrin domain containing 3)
- CDAN1 (codanin 1)
- PDIK1L (PDLIM1 interacting kinase 1 like)
- CLEC12A (C-type lectin domain family 12 member A)
- IMMP1L (inner mitochondrial membrane peptidase subunit 1)
- CCL4L1 (C-C motif chemokine ligand 4 like 1)
- ARAFP2 (ARAF pseudogene 2)
- MFT2 (Trichoepithelioma, multiple familial, 2)
